# spinocerebellar ataxia 47

Organism: Homo sapiens
Source: GenCC gene-disease validity submissions

Genes (1):
- PUM1 (pumilio RNA binding family member 1): limited (autosomal dominant, Ambry Genetics); moderate (autosomal dominant, Illumina) PMID:25768905 PMID:29474920; supportive (autosomal dominant, Orphanet) PMID:31422002

Identifier: MONDO:0033482
